Organism: Escherichia coli K-12
Source: Gene Ontology annotations
Aspect: molecular function
Evidence codes: IDA direct assay; IEA electronic annotation

Genes annotated directly (1):
- speE (spermidine synthase): enables, IDA PMID:4572733; IEA

GO term: cadaverine aminopropyltransferase activity
Catalysis of the reaction: cadaverine + S-adenosyl 3-(methylsulfanyl)propylamine = aminopropylcadaverine + H+ + S-methyl-5'-thioadenosine.
Identifier: GO:0043918
Synonyms: cadaverine aminopropyl transferase activity
Parent terms: is a transferase activity, transferring alkyl or aryl (other than methyl) groups
